Snake adenovirus 1: curated Gene Ontology annotations
Source: UniProt-GOA
Evidence codes: ISS sequence or structural similarity

viral translational shunt (biological process, GO:0039704)
- L4 (Shutoff protein): involved in, ISS

host cell nucleus (cellular component, GO:0042025)
- L1 (Pre-hexon-linking protein IIIa): located in, ISS
